Organism: Mus musculus
Source: miEAA, GO Annotations indirect mature

microRNAs (107):
mmu-miR-1195 mmu-miR-1199-5p mmu-miR-125b-5p mmu-miR-127-3p mmu-miR-129-1-3p mmu-miR-129-2-3p mmu-miR-1306-5p mmu-miR-139-5p mmu-miR-146a-5p mmu-miR-146b-5p mmu-miR-148a-3p mmu-miR-148b-3p mmu-miR-150-5p mmu-miR-152-3p mmu-miR-15a-5p mmu-miR-17-5p mmu-miR-1843b-5p mmu-miR-1896 mmu-miR-1933-3p mmu-miR-1958 mmu-miR-1960 mmu-miR-1971 mmu-miR-1981-5p mmu-miR-19b-3p mmu-miR-223-3p
mmu-miR-24-3p mmu-miR-26a-5p mmu-miR-297a-5p mmu-miR-298-5p mmu-miR-29a-3p mmu-miR-29b-3p mmu-miR-29c-3p mmu-miR-301b-3p mmu-miR-3064-5p mmu-miR-3071-5p mmu-miR-3083-5p mmu-miR-3085-3p mmu-miR-3089-5p mmu-miR-3093-5p mmu-miR-3094-5p mmu-miR-3097-3p mmu-miR-3102-3p mmu-miR-3110-5p mmu-miR-324-3p mmu-miR-324-5p mmu-miR-326-3p mmu-miR-329-3p mmu-miR-340-5p mmu-miR-343 mmu-miR-344d-3p
mmu-miR-344e-3p mmu-miR-3473b mmu-miR-3473c mmu-miR-3474 mmu-miR-362-3p mmu-miR-362-5p mmu-miR-363-5p mmu-miR-369-3p mmu-miR-374b-5p mmu-miR-374c-5p mmu-miR-384-3p mmu-miR-410-3p mmu-miR-434-3p mmu-miR-451a mmu-miR-465a-3p mmu-miR-465b-3p mmu-miR-465c-3p mmu-miR-466d-5p mmu-miR-466f mmu-miR-466f-3p mmu-miR-466f-5p mmu-miR-466h-5p mmu-miR-466i-3p mmu-miR-466i-5p mmu-miR-466j
mmu-miR-466k mmu-miR-466l-5p mmu-miR-466m-3p mmu-miR-466m-5p mmu-miR-466n-5p mmu-miR-466o-3p mmu-miR-467e-5p mmu-miR-467f mmu-miR-467h mmu-miR-509-5p mmu-miR-5101 mmu-miR-5107-5p mmu-miR-511-3p mmu-miR-5119 mmu-miR-5125 mmu-miR-5127 mmu-miR-5135 mmu-miR-582-3p mmu-miR-582-5p mmu-miR-665-3p mmu-miR-669f-3p mmu-miR-669m-5p mmu-miR-677-5p mmu-miR-701-5p mmu-miR-706
mmu-miR-709 mmu-miR-717 mmu-miR-758-3p mmu-miR-764-3p mmu-miR-804 mmu-miR-876-5p mmu-miR-9-5p

microRNA set: ciliary membrane (GO:0060170)
